hydroxymethylglutaryl-CoA lyase activity
Macaca mulatta, Gene Ontology annotations

Catalysis of the reaction: (S)-3-hydroxy-3-methylglutaryl-CoA = acetoacetate + acetyl-CoA.

Identifier: GO:0004419
Parent terms: is a oxo-acid-lyase activity
Aspect: molecular function
Evidence codes: IBA biological aspect of ancestor; IEA electronic annotation

Genes annotated directly (2):
- HMGCL (3-hydroxy-3-methylglutaryl-CoA lyase): enables, IEA; IBA
- HMGCLL1 (3-hydroxy-3-methylglutaryl-CoA lyase like 1): enables, IBA; IEA
